Therapeutic Target Database, successful target

Drugs by highest clinical status
Approved: Rabeprazole (inhibitor); Dexlansoprazole (inhibitor)
Phase 3: Esomeprazole magnesium + Aspirin (inhibitor); AG-SPT201 (modulator)
Phase 1: API-023 (inhibitor)
Preclinical: Saliphenylhalamide (inhibitor)
Investigative: PA-10040 (modulator); CA-50040 (modulator); ARH-1029 (modulator); OPC-22575 (modulator); CDRI-85/92 (inhibitor)

Function: Catalyzes the hydrolysis of ATP coupled with the exchange of H(+) and K(+) ions across the plasma membrane. Responsible for acid production in the stomach.
EC number: EC 7.2.2.19
Class: Acid anhydrides hydrolase
Synonyms: Gastric H+/K+ ATPase alpha subunit; Gastric H(+)/K(+)-ATPase; ATP4A
Gene: ATP4A
Target: Gastric H(+)/K(+) ATPase alpha (ATP4A)
